Gene set: Ganglioside GT1b (d18:0/25:0)
Species: Homo sapiens
Database: Harmonizome dataset HMDB Metabolites of Enzymes
Link: http://www.hmdb.ca/metabolites/HMDB11974
Set type: metabolite
Association: protein-metabolite associations by manual literature curation
Measurement: association by literature curation

Genes (39):
PIGT, PIGF, PIGL, PIGA, PIGC, PIGG, B3GALT5, PIGB, PIGU, NPC2, CD1B, PIGV, PLEKHA8, PIGP, CD1E, PIGK, GLTPD2, PIGY, PIGM, GLTP, LBP, GBGT1, GM2A, PIGX, B3GNT5,
PIGH, PLEKHA8P1, GPAA1, CD1A, PIGZ, PIGN, PIGO, PIGW, CPTP, PIGS, CD1D, CD1C, GBA2, PIGQ
